XBP1(S) activates chaperone genes
Homo sapiens, Harmonizome dataset Reactome Pathways 2014

Link: http://www.reactome.org/PathwayBrowser/#/R-HSA-381038
Set type: pathway

Genes (46):
- ACADVL (acyl-CoA dehydrogenase very long chain)
- ADD1 (adducin 1)
- ARFGAP1 (ARF GTPase activating protein 1)
- ATP6V0D1 (ATPase H+ transporting V0 subunit d1)
- CTDSP2 (CTD small phosphatase 2)
- CUL7 (cullin 7)
- CXXC1 (CXXC finger protein 1)
- DCTN1 (dynactin subunit 1)
- DDX11 (DEAD/H-box helicase 11)
- DNAJB11 (DnaJ heat shock protein family (Hsp40) member B11)
- DNAJB9 (DnaJ heat shock protein family (Hsp40) member B9)
- DNAJC3 (DnaJ heat shock protein family (Hsp40) member C3)
- EDEM1 (ER degradation enhancing alpha-mannosidase like protein 1)
- EXTL3 (exostosin like glycosyltransferase 3)
- FKBP14 (FKBP prolyl isomerase 14)
- GFPT1 (glutamine--fructose-6-phosphate transaminase 1)
- GOSR2 (golgi SNAP receptor complex member 2)
- GSK3A (glycogen synthase kinase 3 alpha)
- HDGF (heparin binding growth factor)
- HYOU1 (hypoxia up-regulated 1)
- KDELR3 (KDEL endoplasmic reticulum protein retention receptor 3)
- KLHDC3 (kelch domain containing 3)
- LMNA (lamin A/C)
- MYDGF (myeloid derived growth factor)
- PDIA5 (protein disulfide isomerase family A member 5)
- PDIA6 (protein disulfide isomerase family A member 6)
- PLA2G4B (phospholipase A2 group IVB)
- PPP2R5B (protein phosphatase 2 regulatory subunit B'beta)
- PREB (prolactin regulatory element binding)
- SEC31A (SEC31 homolog A, COPII component)
- SERP1 (stress associated endoplasmic reticulum protein 1)
- SHC1 (SHC adaptor protein 1)
- SRPRA (SRP receptor subunit alpha)
- SRPRB (SRP receptor subunit beta)
- SSR1 (signal sequence receptor subunit 1)
- SULT1A3 (sulfotransferase family 1A member 3)
- SYVN1 (synoviolin 1)
- TATDN2 (TatD DNase domain containing 2)
- TLN1 (talin 1)
- TPP1 (tripeptidyl peptidase 1)
- TSPYL2 (TSPY like 2)
- WFS1 (wolframin ER transmembrane glycoprotein)
- WIPI1 (WD repeat domain, phosphoinositide interacting 1)
- XBP1 (X-box binding protein 1)
- YIF1A (Yip1 interacting factor homolog A, membrane trafficking protein)
- ZBTB17 (zinc finger and BTB domain containing 17)
